Organism: Homo sapiens
Source: DSigDB
Evidence: text mining of abstracts

Genes named with it (1):
- CDT1 (chromatin licensing and DNA replication factor 1): PMID 22533905, 22533905, 22533905, 22727780, 22727780

Compound: ethionamide
